GO term: negative regulation of lipid catabolic process
Species: Rattus norvegicus
Database: Gene Ontology annotations
Description: Any process that stops, prevents, or reduces the frequency, rate or extent of the chemical reactions and pathways resulting in the breakdown of lipids.
Identifier: GO:0050995
Synonyms: down regulation of lipid catabolic process; down-regulation of lipid catabolic process; downregulation of lipid catabolic process; negative regulation of lipid breakdown; negative regulation of lipid catabolism; negative regulation of lipid degradation
Parent terms: is a negative regulation of catabolic process; is a negative regulation of lipid metabolic process; is a regulation of lipid catabolic process
Regulates: negatively regulates lipid catabolic process
Child terms with annotated genes: negative regulation of triglyceride catabolic process (8); negative regulation of phosphatidylcholine catabolic process (1); negative regulation of fatty acid beta-oxidation (8)
Aspect: biological process
Evidence codes: IBA biological aspect of ancestor; IDA direct assay; IEA electronic annotation; IMP mutant phenotype; ISO sequence orthology; ISS sequence or structural similarity

Genes annotated directly (9):
- Adora1 (adenosine A1 receptor): involved in, IDA PMID:15220221
- Apoc1 (apolipoprotein C1): involved in, IBA; ISO
- Bscl2 (BSCL2 lipid droplet biogenesis associated, seipin): involved in, ISS; ISO
- Cidec (cell death-inducing DFFA-like effector c): involved in, ISS; IEA; ISO
- Crtc3 (CREB regulated transcription coactivator 3): acts upstream of or within, ISO
- Fmc1 (formation of mitochondrial complex V assembly factor 1): acts upstream of or within, ISO
- Gimap5 (GTPase, IMAP family member 5): involved in, IMP PMID:18465680
- Hcar2 (hydroxycarboxylic acid receptor 2): involved in, IDA PMID:19141678
- Prkaa1 (protein kinase AMP-activated catalytic subunit alpha 1): involved in, ISS; IEA; ISO

Genes annotated directly: involved in, IEA; ISO (7):
- Acacb (acetyl-CoA carboxylase beta)
- Adra2a (adrenoceptor alpha 2A)
- Alk (ALK receptor tyrosine kinase)
- Cidea (cell death-inducing DFFA-like effector a)
- Hcar1 (hydroxycarboxylic acid receptor 1)
- Plin5 (perilipin 5)
- Tnf (tumor necrosis factor)

Genes annotated directly: involved in, ISO (7):
- Apoa2 (apolipoprotein A2)
- Apoc3 (apolipoprotein C3)
- Endou (endonuclease, poly(U)-specific)
- Il1b (interleukin 1 beta)
- Ins2 (insulin 2)
- Pde3b (phosphodiesterase 3B)
- Plin1 (perilipin 1)

Further genes annotated to more specific terms (10):
Akt1, Cnr1, Dbi, Etfbkmt, Gpld1, Mfsd2a, Pak4, Pik3cg, Pink1, Sorl1
